Organism: Homo sapiens
Source: ChEA3 tissue library, ovary
Content: genes co-expressed with the factor in samples of this tissue

Co-expressed genes (300):
AC067945.3, KARS1P3, RP11-163E9.2, AL135791.1, UBE2MP1, PATZ1, COG7, RP11-490H24.5, USP17L19, AL365273.1, RP11-788M5.3, ZNF418, RP11-1G11.2, MEIG1, PTMAP4, RP11-456J20.1, RPAP1, CARD8, RP11-369G6.2, RP11-486O13.3, AZU1P1, SUCLG2P4, TRIM63, IGHV3-25, MTND5P27,
PABPC1P1, RPL12P30, C1DP4, AL356585.1, AL356585.2, PGAM1P9, MTND1P8, RP11-46B11.2, GPR101, TRAF6P1, CFAP144P2, PGAM1P12, AC000374.1, OR4A48P, PHB1P5, RP11-485M7.1, RPS10P20, RP11-409C19.2, RPL7AP73, TAS2R20, BNIP3P27, RP11-341G5.2, ENPP7P12, RP11-312J18.5, PRDX2P2,
LL0XNC01-116E7.5, NDUFAF4P1, OR7E111P, SLC24A3, IGLL3P, RP11-603B24.1, ELMO1, CTD-3006G17.2, CARM1LP, CTD-2102P23.1, RP11-464D20.2, HNRNPA1P53, ABHD1, RP13-75G22.1, GCNT1P1, CFAP73, PGAM1P10, ATAT1, RP13-582O9.6, TREH, DDX11L9, RP11-474D14.2, RP11-77K12.7, GEMIN8P4, CAV3,
RAPGEF2, AC010240.2, PLA2G2C, GGT8P, RP11-113A11.1, HSP90AB4P, STAG3L5P, MTCO1P11, BNIP3P37, RP11-757G14.3, SIRPD, USB1, KCTD11, CBX1P2, ASMT, RP11-386M24.4, MPZ, RP3-347M6.2, SVIL, RP11-52B19.10, RP1-95L4.2, DCAF1, KLF4P1, RPL6P27, GAPDHP47,
RP11-341N2.5, CRTC3, PGAM1P6, YPEL2, RP11-631M6.2, RP11-325E14.5, BCAP31P1, RP3-375P9.2, RP11-266I3.1, RP11-797H7.1, RP11-1099M24.7, CTD-2006C1.13, TAS2R31, FAM9A, LL0XNC01-16G2.1, RP11-446E24.4, USP17L12, MAP1LC3BP1, RP11-321N4.5, PTMAP2, GNPDA2, ST13P15, RP11-686D22.7, ZNF843, PITPNM2,
RPL14P3, GAPDHP38, TAL1, RP13-383K5.4, N4BP2L2, RP11-455G16.1, AC013470.8, SPAG8, MTHFD2P1, RBM28, TBX19, AC004453.8, MLLT6, RP11-229P13.27, CKS1BP6, KBTBD12, GAPDHP55, ZBTB3, KIF2B, AK8, ASB11, RP11-145E5.5, GAPDHP70, RPL14P1, FTLP14,
C20orf96, AC092798.2, CDHR3, BGN, STIM1, RP11-124D2.7, MYL4, PXDC1, AP002962.1, FAM47DP, BAIAP2L1, POLR3GP1, GOT2, RCC2P6, FABP5P11, RP13-512J5.1, PDILT, RP11-655B23.1, RP11-570L14.1, POM121L14P, AC006116.27, TTLL9, DACT1, ZNF705D, KIF5A,
SLC37A2, CTD-2248H3.1, KCNA7, NUDT7, SLFN5, ATF4P3, RPL5P13, YME1L1P1, SUMO2P1, GPR141, DUSP21, RP11-425L10.1, RERE, HDX, POMK, UCP3, SRSF11, DRC7, AC013268.3, SAFB, RP11-188I24.1, RP11-3M1.3, AHCYP7, MTMR12, GOLGA8O,
APOOP3, TMCO5B, PSMA2P1, SIX3, MTCYBP32, USP17L15, RP11-108N13.1, CEP350, PABPC1P9, CFL1P1, POLR3D, CELP, ZFY, NRDE2, TBC1D3, ZNF660, TSC1, RP11-463D19.2, AC016734.2, RP11-467L19.11, FAM8A6P, ATXN7L1, RP11-451F14.1, SIRT2, PDSS1P1,
ACRBP, RP3-343K2.4, RP11-424E7.6, ZNF574, MFAP1P1, PNLIPP1, ZSWIM5P3, GS1-531I17.2, OR52U1P, GS1-124K5.10, REV3L, MTCO2P21, TGFBR3, OR5P4P, SLC2A3P1, RP11-136I14.3, CRACDL, RP11-275F13.3, MARK2, TAS2R64P, MTCO1P18, CTD-3092A11.1, CH507-9B2.4, RP11-6B6.3, PHF2,
STX16-NPEPL1, RUFY3, SPANXN5, KCNK17, AUTS2, PMS2P10, NMNAT1, RP11-272L13.4, AP000357.4, RAB28P5, ARHGEF19, LILRP2, AC010150.1, ITGBL1, MARK3P3, FAM231D, MDS2, RP1L1, FTO, TLR8, TRBV5-1, RP11-10L12.2, GOLGA1, YBX1P10, FRG1KP,
TMPRSS7, TLE1, TMEM127, BMPR1AP1, NIPA2P1, RP11-192C21.1, CDK12, NALCN, USP17L5, RP11-618P13.1, HEMGN, SLC39A12, SENP6, RP3-455H14.1, USP17L27, USP17L28, USP17L29, USP17L30, SLC39A6, ATXN7L2, RP11-179A10.2, RP11-248J23.5, SCUBE3, DNAJB12, RGS13

Transcription factor: ARHGAP35 (Rho GTPase activating protein 35)
